GO term: thiomorpholine-carboxylate dehydrogenase activity
Species: Canis lupus familiaris
Database: Gene Ontology annotations
Description: Catalysis of the reaction: NAD(P)+ + thiomorpholine-3-carboxylate = NAD(P)H + 3,4-dehydro-1,4-thiomorpholine-3-carboxylate.
Identifier: GO:0047127
Parent terms: is a oxidoreductase activity, acting on the CH-NH group of donors, NAD or NADP as acceptor
Aspect: molecular function
Evidence codes: IEA electronic annotation

Genes annotated directly (1):
- CRYM (crystallin mu): enables, IEA
